Hypothalamic Dysfunction Syndromes
Homo sapiens, DisGeNET, all sources

UMLS: C0751230
Class: Disease or Syndrome

Score below 0.1, mostly text-mined (12):
- GHRH (growth hormone releasing hormone)
- PRL (prolactin)
- APP (amyloid beta precursor protein)
- AVP (arginine vasopressin)
- CSF2 (colony stimulating factor 2)
- GH1 (growth hormone 1)
- GNRH1 (gonadotropin releasing hormone 1)
- LAMC2 (laminin subunit gamma 2)
- LEP (leptin)
- NPY (neuropeptide Y)
- TACR3 (tachykinin receptor 3)
- TRH (thyrotropin releasing hormone)
